microRNA set: calcium channel inhibitor activity
Species: Homo sapiens
Database: miEAA, miRPathDB GO Molecular function mature

microRNAs (2):
hsa-let-7c-3p, hsa-miR-3680-3p
